Organism: Mus musculus
Source: miEAA, NPInter mature

microRNAs (6):
mmu-miR-18a-5p, mmu-miR-18b-5p, mmu-miR-7a-5p, mmu-miR-7003-5p, mmu-miR-6369, mmu-miR-7b-5p

microRNA set: NONMMUG042682
